Dystrophic toenail
Homo sapiens, DisGeNET, all sources

UMLS: C1833225
Class: Finding

Score 0.1 to 0.3 (18):
KIF1A RUNX2 COL7A1 GJB2 KRT14 NOTCH1 NECTIN1 SCN9A SMARCE1 RAB7A IKBKG TP63 GJB6 RETREG1 KLHL24 WNK1 WNT10A KRT74
